Gene list: BIOCARTA_ERBB3_PATHWAY
Species: Homo sapiens
Database: MSigDB 2026.2.Hs, BioCarta pathways
Description: Neuroregulin receptor degredation protein-1 Controls ErbB3 receptor recycling

Members (5):
EGF, EGFR, ERBB3, NRG1, UBE2D1
